Organism: Mus musculus
Source: TransmiR v3, ChIP-seq

Level 1: binding at a predicted promoter (209):
mmu-mir-7118, mmu-mir-935, mmu-mir-10a, mmu-mir-146b, mmu-mir-7080, mmu-mir-6906, mmu-mir-7054, mmu-mir-574, mmu-mir-7673, mmu-mir-1936, mmu-mir-5104b, mmu-mir-6364, mmu-mir-1271, mmu-mir-1956, mmu-mir-135a-2, mmu-mir-9b-1, mmu-mir-101a, mmu-mir-1894, mmu-mir-1970c, mmu-mir-12192, mmu-mir-763, mmu-mir-7091, mmu-mir-7117, mmu-mir-181b-1, mmu-mir-5132,
mmu-mir-6383, mmu-mir-5126, mmu-mir-7653, mmu-mir-6956, mmu-mir-7051, mmu-mir-5136, mmu-mir-6356, mmu-mir-3113, mmu-mir-6339, mmu-mir-449b, mmu-mir-1953, mmu-mir-101c, mmu-mir-100, mmu-mir-124b, mmu-mir-3058, mmu-mir-98, mmu-mir-7006, mmu-mir-138-2, mmu-mir-9718, mmu-mir-12206, mmu-mir-5627, mmu-mir-718, mmu-mir-547, mmu-mir-672, mmu-mir-130a,
mmu-mir-6932, mmu-mir-12180, mmu-mir-5112, mmu-mir-8120, mmu-mir-28a, mmu-mir-139, mmu-mir-7055, mmu-mir-124-2, mmu-mir-7227, mmu-mir-12194, mmu-mir-187, mmu-mir-1a-2, mmu-mir-3057, mmu-mir-449c, mmu-mir-8102, mmu-mir-1907, mmu-mir-365-1, mmu-mir-8111, mmu-mir-8101, mmu-mir-6241, mmu-mir-7085, mmu-mir-6236, mmu-mir-429, mmu-mir-592, mmu-mir-6978,
mmu-mir-330, mmu-mir-326, mmu-mir-34c, mmu-mir-8105, mmu-mir-6391, mmu-mir-486a, mmu-let-7f-2, mmu-mir-6909, mmu-mir-12193, mmu-mir-128-2, mmu-mir-695, mmu-mir-713, mmu-let-7b, mmu-mir-6927, mmu-let-7c-2, mmu-mir-6974, mmu-mir-12202, mmu-mir-12184, mmu-mir-760, mmu-mir-484, mmu-mir-6962, mmu-mir-16-2, mmu-mir-7669, mmu-mir-692-2, mmu-mir-7078,
mmu-mir-3074-1, mmu-mir-5620, mmu-mir-340, mmu-mir-7688, mmu-mir-12195, mmu-mir-7079, mmu-mir-7214, mmu-mir-12197, mmu-mir-219a-1, mmu-mir-33, mmu-mir-12201, mmu-mir-7656, mmu-mir-9-1, mmu-mir-1970b, mmu-mir-804, mmu-mir-802, mmu-mir-208b, mmu-mir-762, mmu-mir-681, mmu-mir-12185, mmu-mir-12187, mmu-mir-193b, mmu-mir-497b, mmu-mir-7077, mmu-mir-1231,
mmu-mir-6917, mmu-mir-3083b, mmu-mir-3062, mmu-mir-7000, mmu-mir-1901, mmu-mir-3079, mmu-let-7a-2, mmu-mir-7235, mmu-mir-9b-2, mmu-mir-3080, mmu-mir-7211, mmu-mir-6540, mmu-mir-375, mmu-mir-1895, mmu-mir-34b, mmu-mir-1955, mmu-mir-6481, mmu-mir-6376, mmu-mir-218-2, mmu-mir-701, mmu-mir-201, mmu-mir-12186, mmu-mir-145a, mmu-mir-1932, mmu-mir-449a,
mmu-mir-1945, mmu-mir-5110, mmu-mir-3108, mmu-mir-6769b, mmu-mir-204, mmu-mir-1191b, mmu-mir-135a-1, mmu-mir-200b, mmu-mir-7005, mmu-mir-5129, mmu-mir-3075, mmu-mir-7015, mmu-mir-1952, mmu-mir-142b, mmu-mir-12191, mmu-mir-3089, mmu-mir-5103, mmu-mir-7685, mmu-mir-6940, mmu-mir-8119, mmu-mir-5710, mmu-mir-133a-1, mmu-mir-125b-1, mmu-mir-3473c, mmu-mir-6370,
mmu-mir-328, mmu-mir-7657, mmu-mir-5615-2, mmu-mir-6912, mmu-mir-3086, mmu-mir-1946b, mmu-mir-6352, mmu-mir-7017, mmu-mir-8109, mmu-mir-12205, mmu-mir-12188, mmu-mir-342, mmu-mir-5119, mmu-mir-135b, mmu-mir-6896, mmu-mir-6976, mmu-mir-5615-1, mmu-mir-6380, mmu-mir-7088, mmu-mir-7045, mmu-mir-3065, mmu-mir-181a-1, mmu-mir-3093, mmu-mir-6390, mmu-mir-6398,
mmu-mir-143, mmu-mir-8108, mmu-mir-200a, mmu-mir-6939, mmu-mir-15b, mmu-mir-676, mmu-mir-12203, mmu-mir-7664, mmu-mir-7044

Level 2: binding at a promoter supported by high-throughput data (562):
mmu-let-7a-1 mmu-let-7c-1 mmu-let-7d mmu-let-7e mmu-let-7f-1 mmu-let-7g mmu-let-7i mmu-mir-101b mmu-mir-103-1 mmu-mir-103-2 mmu-mir-106b mmu-mir-107 mmu-mir-1188 mmu-mir-1191a mmu-mir-1192 mmu-mir-1193 mmu-mir-1197 mmu-mir-1198 mmu-mir-124-1 mmu-mir-124-3 mmu-mir-1249 mmu-mir-125a mmu-mir-125b-2 mmu-mir-127 mmu-mir-128-1
mmu-mir-129-1 mmu-mir-129-2 mmu-mir-1291 mmu-mir-1306 mmu-mir-130b mmu-mir-134 mmu-mir-136 mmu-mir-146a mmu-mir-148a mmu-mir-148b mmu-mir-149 mmu-mir-151 mmu-mir-153 mmu-mir-154 mmu-mir-15a mmu-mir-16-1 mmu-mir-17 mmu-mir-1839 mmu-mir-1843a mmu-mir-1843b mmu-mir-185 mmu-mir-186 mmu-mir-188 mmu-mir-1892 mmu-mir-1893
mmu-mir-1896 mmu-mir-1898 mmu-mir-18a mmu-mir-1902 mmu-mir-1906-1 mmu-mir-191 mmu-mir-1927 mmu-mir-1929 mmu-mir-1930 mmu-mir-1931 mmu-mir-1933 mmu-mir-1934 mmu-mir-1938 mmu-mir-1942 mmu-mir-1943 mmu-mir-1947 mmu-mir-1948 mmu-mir-1951 mmu-mir-1958 mmu-mir-195a mmu-mir-1960 mmu-mir-1962 mmu-mir-1964 mmu-mir-1966 mmu-mir-1967
mmu-mir-1981 mmu-mir-1982 mmu-mir-199b mmu-mir-19a mmu-mir-19b-1 mmu-mir-1b mmu-mir-202 mmu-mir-207 mmu-mir-20a mmu-mir-210 mmu-mir-2139 mmu-mir-219b mmu-mir-219c mmu-mir-21a mmu-mir-22 mmu-mir-23b mmu-mir-24-1 mmu-mir-25 mmu-mir-26a-2 mmu-mir-26b mmu-mir-27b mmu-mir-2861 mmu-mir-28c mmu-mir-297a-2 mmu-mir-297a-3
mmu-mir-297a-4 mmu-mir-297b mmu-mir-297c mmu-mir-299a mmu-mir-29b-2 mmu-mir-29c mmu-mir-300 mmu-mir-301a mmu-mir-301b mmu-mir-3060 mmu-mir-3061 mmu-mir-3064 mmu-mir-3066 mmu-mir-3067 mmu-mir-3068 mmu-mir-3069 mmu-mir-3070-1 mmu-mir-3070-2 mmu-mir-3072 mmu-mir-3076 mmu-mir-3077 mmu-mir-3078 mmu-mir-3081 mmu-mir-3082 mmu-mir-3084-1
mmu-mir-3084-2 mmu-mir-3087 mmu-mir-3091 mmu-mir-3092 mmu-mir-3094 mmu-mir-3095 mmu-mir-3098 mmu-mir-3099 mmu-mir-30c-1 mmu-mir-30d mmu-mir-30e mmu-mir-3101 mmu-mir-3104 mmu-mir-3106 mmu-mir-3109 mmu-mir-3112 mmu-mir-3154 mmu-mir-32 mmu-mir-320 mmu-mir-322 mmu-mir-323 mmu-mir-325 mmu-mir-329 mmu-mir-337 mmu-mir-338
mmu-mir-339 mmu-mir-341 mmu-mir-343 mmu-mir-344-1 mmu-mir-344-2 mmu-mir-344b mmu-mir-344c mmu-mir-344d-1 mmu-mir-344d-2 mmu-mir-344d-3 mmu-mir-344e mmu-mir-344f mmu-mir-344g mmu-mir-344h-1 mmu-mir-344h-2 mmu-mir-344i mmu-mir-345 mmu-mir-3473d mmu-mir-3473e mmu-mir-3473f mmu-mir-3473g mmu-mir-3474 mmu-mir-350 mmu-mir-351 mmu-mir-3535
mmu-mir-3569 mmu-mir-3572 mmu-mir-361 mmu-mir-3618 mmu-mir-362 mmu-mir-3620 mmu-mir-369 mmu-mir-370 mmu-mir-376a mmu-mir-376b mmu-mir-376c mmu-mir-377 mmu-mir-378a mmu-mir-379 mmu-mir-380 mmu-mir-381 mmu-mir-382 mmu-mir-383 mmu-mir-384 mmu-mir-3960 mmu-mir-3967 mmu-mir-3971 mmu-mir-409 mmu-mir-410 mmu-mir-411
mmu-mir-412 mmu-mir-423 mmu-mir-425 mmu-mir-431 mmu-mir-432 mmu-mir-433 mmu-mir-434 mmu-mir-450a-1 mmu-mir-450a-2 mmu-mir-450b mmu-mir-453 mmu-mir-466a mmu-mir-466b-1 mmu-mir-466b-2 mmu-mir-466b-3 mmu-mir-466b-4 mmu-mir-466b-5 mmu-mir-466b-6 mmu-mir-466b-7 mmu-mir-466b-8 mmu-mir-466c-1 mmu-mir-466c-2 mmu-mir-466c-3 mmu-mir-466d mmu-mir-466e
mmu-mir-466f-1 mmu-mir-466f-2 mmu-mir-466f-3 mmu-mir-466g mmu-mir-466h mmu-mir-466l mmu-mir-466m mmu-mir-466n mmu-mir-466o mmu-mir-466p mmu-mir-466q mmu-mir-467a-1 mmu-mir-467a-10 mmu-mir-467a-2 mmu-mir-467a-3 mmu-mir-467a-4 mmu-mir-467a-5 mmu-mir-467a-6 mmu-mir-467a-7 mmu-mir-467a-8 mmu-mir-467a-9 mmu-mir-467b mmu-mir-467c mmu-mir-467d mmu-mir-467e
mmu-mir-485 mmu-mir-486b mmu-mir-487b mmu-mir-488 mmu-mir-491 mmu-mir-493 mmu-mir-494 mmu-mir-495 mmu-mir-496a mmu-mir-497a mmu-mir-500 mmu-mir-501 mmu-mir-503 mmu-mir-5046 mmu-mir-505 mmu-mir-5100 mmu-mir-5101 mmu-mir-5106 mmu-mir-5113 mmu-mir-5114 mmu-mir-5121 mmu-mir-5122 mmu-mir-5123 mmu-mir-5124a mmu-mir-5125
mmu-mir-5128 mmu-mir-5130 mmu-mir-5131 mmu-mir-5133 mmu-mir-532 mmu-mir-539 mmu-mir-540 mmu-mir-541 mmu-mir-542 mmu-mir-543 mmu-mir-544 mmu-mir-546 mmu-mir-5616 mmu-mir-5617 mmu-mir-5618 mmu-mir-5619 mmu-mir-5621 mmu-mir-5622 mmu-mir-5623 mmu-mir-5624 mmu-mir-5625 mmu-mir-5709 mmu-mir-598 mmu-mir-6335 mmu-mir-6336
mmu-mir-6345 mmu-mir-6351 mmu-mir-6353 mmu-mir-6359 mmu-mir-6371 mmu-mir-6374 mmu-mir-6387 mmu-mir-6392 mmu-mir-6399 mmu-mir-6402 mmu-mir-6403 mmu-mir-6407 mmu-mir-6418 mmu-mir-6516 mmu-mir-6538 mmu-mir-654 mmu-mir-6541 mmu-mir-664 mmu-mir-665 mmu-mir-666 mmu-mir-667 mmu-mir-668 mmu-mir-669a-1 mmu-mir-669a-10 mmu-mir-669a-11
mmu-mir-669a-12 mmu-mir-669a-2 mmu-mir-669a-3 mmu-mir-669a-4 mmu-mir-669a-5 mmu-mir-669a-6 mmu-mir-669a-7 mmu-mir-669a-8 mmu-mir-669a-9 mmu-mir-669b mmu-mir-669c mmu-mir-669d mmu-mir-669d-2 mmu-mir-669e mmu-mir-669f mmu-mir-669g mmu-mir-669h mmu-mir-669i mmu-mir-669j mmu-mir-669k mmu-mir-669l mmu-mir-669m-1 mmu-mir-669m-2 mmu-mir-669o mmu-mir-669p-1
mmu-mir-669p-2 mmu-mir-670 mmu-mir-671 mmu-mir-673 mmu-mir-677 mmu-mir-678 mmu-mir-679 mmu-mir-686 mmu-mir-687 mmu-mir-688 mmu-mir-6897 mmu-mir-6899 mmu-mir-690 mmu-mir-6900 mmu-mir-6901 mmu-mir-6902 mmu-mir-6905 mmu-mir-6907 mmu-mir-6908 mmu-mir-691 mmu-mir-6910 mmu-mir-6911 mmu-mir-6913 mmu-mir-6914 mmu-mir-6915
mmu-mir-6916 mmu-mir-6918 mmu-mir-6919 mmu-mir-692-1 mmu-mir-6920 mmu-mir-6921 mmu-mir-6922 mmu-mir-6926 mmu-mir-6928 mmu-mir-6929 mmu-mir-693 mmu-mir-6930 mmu-mir-6931 mmu-mir-6933 mmu-mir-6934 mmu-mir-6935 mmu-mir-6936 mmu-mir-6937 mmu-mir-6938 mmu-mir-6942 mmu-mir-6945 mmu-mir-6946 mmu-mir-6947 mmu-mir-6948 mmu-mir-6950
mmu-mir-6951 mmu-mir-6952 mmu-mir-6953 mmu-mir-6954 mmu-mir-6955 mmu-mir-6957 mmu-mir-6958 mmu-mir-6959 mmu-mir-6960 mmu-mir-6964 mmu-mir-6966 mmu-mir-6967-2 mmu-mir-697 mmu-mir-6975 mmu-mir-6977 mmu-mir-6979 mmu-mir-698 mmu-mir-6982 mmu-mir-6984 mmu-mir-6986 mmu-mir-6987 mmu-mir-6988 mmu-mir-6990 mmu-mir-6991 mmu-mir-6992
mmu-mir-6993 mmu-mir-6994 mmu-mir-6997 mmu-mir-6998 mmu-mir-6999 mmu-mir-7001 mmu-mir-7003 mmu-mir-7004 mmu-mir-7008 mmu-mir-7009 mmu-mir-7012 mmu-mir-7013 mmu-mir-7016 mmu-mir-7018 mmu-mir-7019 mmu-mir-702 mmu-mir-7020 mmu-mir-7021 mmu-mir-7022 mmu-mir-7024 mmu-mir-7026 mmu-mir-7027 mmu-mir-7028 mmu-mir-7030 mmu-mir-7031
mmu-mir-7034 mmu-mir-7036a mmu-mir-7036b mmu-mir-7037 mmu-mir-7038 mmu-mir-7039 mmu-mir-704 mmu-mir-7040 mmu-mir-7041 mmu-mir-7042 mmu-mir-7046 mmu-mir-7047 mmu-mir-7052 mmu-mir-7053 mmu-mir-7057 mmu-mir-7059 mmu-mir-706 mmu-mir-7060 mmu-mir-7061 mmu-mir-7063 mmu-mir-7064 mmu-mir-7065 mmu-mir-7066 mmu-mir-7067 mmu-mir-7068
mmu-mir-7069 mmu-mir-707 mmu-mir-7070 mmu-mir-7071 mmu-mir-7073 mmu-mir-7074 mmu-mir-7075 mmu-mir-7081 mmu-mir-7082 mmu-mir-7084 mmu-mir-7086 mmu-mir-7087 mmu-mir-7089 mmu-mir-709 mmu-mir-7090 mmu-mir-7115 mmu-mir-7116 mmu-mir-719 mmu-mir-721 mmu-mir-7212 mmu-mir-7219 mmu-mir-7220 mmu-mir-7224 mmu-mir-7225 mmu-mir-7236
mmu-mir-7237 mmu-mir-7238 mmu-mir-7243 mmu-mir-744 mmu-mir-7578 mmu-mir-758 mmu-mir-761 mmu-mir-7646 mmu-mir-7647 mmu-mir-7648 mmu-mir-7650 mmu-mir-7651 mmu-mir-7652 mmu-mir-7654 mmu-mir-7655 mmu-mir-7658 mmu-mir-7659 mmu-mir-7660 mmu-mir-7661 mmu-mir-7663 mmu-mir-7665 mmu-mir-7666 mmu-mir-7667 mmu-mir-7668 mmu-mir-7670
mmu-mir-7672 mmu-mir-7674 mmu-mir-7675 mmu-mir-7677 mmu-mir-7682 mmu-mir-7686 mmu-mir-7687 mmu-mir-770 mmu-mir-7a-1 mmu-mir-7a-2 mmu-mir-7b mmu-mir-8092 mmu-mir-8093 mmu-mir-8094 mmu-mir-8095 mmu-mir-8097 mmu-mir-8098 mmu-mir-8103 mmu-mir-8104 mmu-mir-8106 mmu-mir-8107 mmu-mir-8112 mmu-mir-8114 mmu-mir-8116 mmu-mir-874
mmu-mir-877 mmu-mir-879 mmu-mir-882 mmu-mir-9-2 mmu-mir-9-3 mmu-mir-92a-1 mmu-mir-92b mmu-mir-93 mmu-mir-9768 mmu-mir-9769 mmu-mir-99a mmu-mir-99b

Transcription factor: Olig2 (oligodendrocyte transcription factor 2)
